perinatal necrotizing enterocolitis
Danio rerio, Alliance of Genome Resources disease annotations

ENTEROCOLITIS with extensive ulceration (ULCER) and NECROSIS. It is observed primarily in LOW BIRTH WEIGHT INFANT.

Identifier: DOID:8677
Synonyms: NEC; necrotizing enterocolitis; necrotizing enterocolitis in fetus or newborn; perinatal necrotising enterocolitis; pseudomembranous enterocolitis in newborn
Parent terms: is a Enterocolitis
Evidence codes: IEA electronic annotation

Associated genes (27):
- il10 (interleukin 10): implicated via orthology, IEA based on Il10 (Rno)
- tnfb (tumor necrosis factor b (TNF superfamily, member 2)): marker via orthology, IEA based on TNF (Hsa)
- parp1 (poly (ADP-ribose) polymerase 1): marker via orthology, IEA based on Parp1 (Rno); IEA based on PARP1 (Hsa)
- hbegfb (heparin binding EGF like growth factor b): implicated via orthology, IEA based on HBEGF (Hsa)
- bnip3 (BCL2 interacting protein 3): marker via orthology, IEA based on BNIP3 (Hsa)
- il1b (interleukin 1, beta): implicated via orthology, IEA based on Il1b (Rno)
- muc2.1 (mucin 2.1): marker via orthology, IEA based on Muc2 (Rno)
- ikbkg (inhibitor of nuclear factor kappa B kinase regulatory subunit gamma): implicated via orthology, IEA based on Ikbkg (Rno)
- crfb15 (cytokine receptor family member B15): marker via orthology, IEA based on Il10rb (Rno)
- tlr3 (toll-like receptor 3): marker via orthology, IEA based on Tlr3 (Rno)
- tjp1a (tight junction protein 1a): marker via orthology, IEA based on Tjp1 (Rno)
- hbegfa (heparin binding EGF like growth factor a): implicated via orthology, IEA based on HBEGF (Hsa)
- tlr9 (toll-like receptor 9): marker via orthology, IEA based on Tlr9 (Rno)
- tlr1 (toll-like receptor 1): marker via orthology, IEA based on Tlr1 (Rno), Tlr6 (Rno)
- tlr7 (toll-like receptor 7): marker via orthology, IEA based on Tlr7 (Rno)
- egf (epidermal growth factor): implicated via orthology, IEA based on Egf (Rno)
- cd40 (CD40 molecule, TNF receptor superfamily member 5): marker via orthology, IEA based on Cd40 (Rno)
- becn1 (beclin 1, autophagy related): marker via orthology, IEA based on BECN1 (Hsa)
- ptafr (platelet-activating factor receptor): implicated via orthology, IEA based on Ptafr (Rno)
- tjp1b (tight junction protein 1b): marker via orthology, IEA based on Tjp1 (Rno)
- il6 (interleukin 6 (interferon, beta 2)): marker via orthology, IEA based on Il6 (Rno)
- zgc:73226 (zgc:73226): marker via orthology, IEA based on BNIP3 (Hsa)
- tlr4ba (toll-like receptor 4b, duplicate a): marker via orthology, IEA based on Tlr4 (Rno)
- cd40lg (CD40 ligand): marker via orthology, IEA based on Cd40lg (Rno)
- crfb4 (cytokine receptor family member b4): marker via orthology, IEA based on Il10rb (Rno)
- tnfa (tumor necrosis factor a (TNF superfamily, member 2)): marker via orthology, IEA based on TNF (Hsa), Tnf (Rno) | implicated via orthology, IEA based on Tnf (Rno)
- map3k5 (mitogen-activated protein kinase kinase kinase 5): marker via orthology, IEA based on MAP3K5 (Hsa)
